Organism: Homo sapiens
Source: ChEA3 tissue library, lymphatic
Content: genes co-expressed with the factor in samples of this tissue

Co-expressed genes (300):
TC2N, GPR171, PDE4D, EML4, PPP2R5C, HSPE1P18, ERN1, PDE3B, CYLD, IL7R, PIK3R1, SPOCK2, ITPRIPL1, FYN, BTN3A1, DUSP16, RP11-686D22.10, CCL5, GPR155, CNOT6L, SH2D2A, CLIP4, RAB27A, GPRIN3, SLA2,
RP11-1094M14.8, RBL2, CCL3L3, STAT4, RASGRP1, CASP8, PPP2R2B, TRAV24, ITK, KIAA0319L, CDC42SE1, SARAF, ZFYVE28, CD7, TCAF2, LPIN2, PARP8, RP11-403I13.10, CD226, TRGV10, SYTL2, TRAV1-2, BTN3A3, LEPROTL1, CXCL8,
SOD1P3, MGAT4A, PTPRC, CDC42SE2, TRAF1, COLGALT2, WIPF1, TMEM71, MYBL1, KIR2DS3, PCNX2, PBXIP1, CST7, FTH1P22, RP11-61L23.2, EMB, PRKCQ, SLFN14, RUNX3, LINS1, NELL2, RNF19A, RPS6KA3, ARHGEF3, OR2AI1P,
KIR2DL2, RNF166, PITPNC1, TRBV5-8, PYHIN1, PTPN22, TRERF1, ITGAL, DRD3, RP11-465B22.3, CTC-523E23.10, SYTL3, GU182343.1, TRDV2, TPT1P7, KRT17P8, KANSL3, IL18RAP, CCSER2, CDKN1B, OR10AH1P, TTC22, LTK, ABCD2, RNF125,
PAG1, PRELID3BP4, PLCXD2, JMJD7-PLA2G4B, GIPR, C2CD4D, ZNF831, GIMAP7, NAA16, CDC14A, AOAH, SPMIP8, OTUD7A, GIMAP2, NLRC3, RP11-402J7.2, KLRC3, GZMK, GBP2, KIR2DS2, CCL3L1, IKZF5, HEATR9, INPP4A, AC093162.5,
CBLB, PRKXP1, HLA-A, CD6, IGLV3-13, ADGRE5, PRF1, EDARADD, ELMO2, DIP2A, RP11-958N24.2, RASA2, IGLV3-12, PSTPIP1, GIMAP1, NTNG2, TRAV10, DTHD1, PIK3IP1, TSEN54, TRBV6-4, TRBV6-3, SAMD3, TRMO, TRAV19,
CD5, GPR19, IQGAP2, BTG1P1, KLRC4, ZNF548, TRBV25-1, RP11-311P8.2, RP1-130L23.1, SLFN12L, SPATA13, TNFAIP3, CCR5, FYCO1, PFKFB3, RP11-114H7.1, TRAT1, NLRP1, NIBAN1, BICDL1, TBX21, NT5C3AP1, RP13-93L13.1, JAK3, ZBTB11,
RP11-641C17.2, GALM, RP5-908D6.1, CD96, CLDND1, TRBV6-8, SUN2, NTN5, CCL7, U82671.8, GPR132, SLC25A53, STK38, ABCA2, CXCR4, TRAV3, ZNF655, FAS, ATP2B4, GPR174, EOMES, GMCL1, CLEC2B, TRAV12-2, BMAL1,
TTC39C, TRAV6, JAML, PLAAT4, GBP5, TRGV7, RASA3, RPL4P1, PTGER2, ARL4C, USP36, RGL4, PTPN4, GPR55, ARAP2, TNFSF8, CD28, HECA, MBP, P2RY8, IRAK4, RASSF5, SNAI3, EIF4A2P3, ASTL,
OSBPL7, GFI1, CREM, SLC34A1, ZAP70, HELB, UBASH3A, TRAV12-1, AGAP2, TRAV27, TRAV20, TIGIT, P2RY10, TCAF2P1, JOSD1, SERPINB2, PPP1R15B, BICRAL, EPB41, ATG16L1, TRBV19, C5orf58, IDS, HNRNPA3P2, TOMM20P2,
PIANP, CCL4L2, SPEF2, TRAV4, TRAV12-3, CD3E, TEX56P, ARID5A, UPP1, XRN1, DSTNP1, KAT2B, PBX4, TRAV30, APOL6, APOL3, RALGDS, IL12RB2, TRAV29DV5, FCRL6, RP11-397J20.1, CCR4, STAT5B, KDM2A, CARD8,
MADD, ZBTB25, SACM1L, PIK3R5, TRAV38-1, GIMAP3P, SIK3, VDAC2P2, SH3GL1P1, TRGV8, TTC39B, PRDM1, PPIE, OXNAD1, CXCL5, KLRD1, PRKCH, TNFRSF25, TRGVA, TATDN2P2, SLC26A11, TRIM62, RNF213, FGD3, ENO2

Transcription factor: RORA (RAR related orphan receptor A)
